# KLF7 (KLF transcription factor 7)

Organism: Homo sapiens
Source: ChEA3, ARCHS4 co-expression library
Content: the 300 genes whose expression follows the factor's most closely across public RNA-seq samples

Co-expressed genes (300):
ZSWIM5, KLF7P1, TUBA1A, CRMP1, NREP, MLLT11, MAP1B, TUBB2B, TUBB3, SLCO3A1, FNBP1L, RBFOX2, DPYSL5, ATAT1, KIDINS220, INA, OR4C50P, ELAVL4, MID1, CCDC88A, OR10AB1P, RUFY3, ST8SIA2, GNG2, STMN2,
DCX, USF2, MAP2, CNGA2, SOX11, TTC3, OR7G3, TAGLN3, OR4S2, DCC, GJA8, STMN4, RUNX1T1, CEP170, TUBB2A, KIAA0408, RTN1, GRIA1, NCAM1, GAP43, REEP1, DPYSL2, OR7G15P, CLASP2, GAPDHP34,
KIF21B, SOX4, CLASP1, KCNJ18, CDK5R1, BASP1, FXYD6, DPYSL3, TMEM35A, XPR1, ZC2HC1A, TCF4, NAB2, FAM27E3, BLCAP, STMN1, CCNI, PHB1, EPHA5, SEPTIN3, CTNNA2, PGM2L1, GDAP1L1, WSB1, GSTA4,
MAGED4, GNG3, NSG2, SNRPB, PAK5, PAK3, CTNND2, MAGED4B, MARCHF6, AUTS2, NOL4L, MAP6, CSRNP3, KIFAP3, ACTL6B, ABI2, UCHL1, OR2S1P, NOVA1, AHCY, FOXG1, JPT1, EBF1, RNF157, ZNF532,
ELAVL2, KIF5C, PA2G4, PKIA, KIAA1549, ZNF221, BMPR2, OTOP3, MYT1L, HSDL1, TP53BP1, CCDC184, MBOAT2, SCN3A, RPL29, ENO2, KIF1B, MAPK8, TRIM2, WDR47, CELF4, CELF3, CDH2, KLC1, RPS10,
ZNF608, PHF21B, DRAXIN, GDAP1, PGAP1, KIF3C, NBEA, DYNC1I2, NMNAT2, PTPRD, SLC17A6, PBX1, DCLK2, NSG1, RPL8, OR11H4, RGMB, LCOR, SYT11, TNRC6B, ELAVL3, BTF3, FEZ1, ZNF883, DCLK1,
AK2, NUDT3, ATCAY, CA15P2, MSANTD3-TMEFF1, C1QBP, CXADR, RPL12, TERF2IP, PLXNA2, OR2S2, GPC2, SSBP2, MAPT, TMEFF1, ZFHX4, NME2, KDM5B, EBF3, SESTD1, PPFIA2, APC, NFIB, ARHGAP21, PNMA1,
REM2, CNTNAP2, NOVA2, DLX6, ANK2, KIF21A, TCAF1, POU3F3, FZD3, BCL11A, PPIHP1, ZNF518B, MTCL3, GGT7, MAP4K4, NTRK3, ADD2, IGFBPL1, TRIM36, ZSWIM6, MCM3, HDAC1, MRPL12, FAM110B, PLXNA4,
ASXL3, AKAP6, APRT, GSK3B, ZNF292, PFN1, ROBO1, NDFIP1P1, XKR4, KLF12, CELF5, GLRA2, CCDC112, NEXMIF, ADRM1, LRCH2, LMAN2, CADM1, JAKMIP2, MAGED1, CYC1, ARK2C, EIF5A, IRGQ, NKAIN1,
HNRNPF, LRRC49, NAV1, PCBP4, TUFM, DCHS1, SERF2, SERINC1, NRXN3, SLC25A5, RCC1, SLC25A10, DAAM1, LHX9, MYT1, ISLR2, TENM4, HSPD1, SGIP1, VN1R1, RUFY2, ZWINT, RPS2P5, KALRN, TANC2,
AKT3, NOL4, TMEM169, FEN1, WDFY3, PRELID1, SBK1, SYNGR2, RASAL2, CTIF, ERV3-1, PRDX6, FRMD4A, PCDHGB6, ROBO2, DPYSL4, TK1, EEF1D, MAPK10, BEX1, AFAP1, FAXC, PJA1, ATL1, ACVR2A,
RPS17, ZNF300, FAM219A, EFR3B, ZNF91, RPS5, EPC1, TULP4, STX12, PPP1CA, STOML2, MCM5, PPP2R2B, NFIA, PEG10, PFN2, PCDHB2, KIF3A, GPR137C, TCEAL7, BICD1, TRO, SLITRK1, FGF13, TOMM6
